GO term: myeloid dendritic cell activation
Species: Sus scrofa
Database: Gene Ontology annotations
Description: The change in morphology and behavior of a dendritic cell resulting from exposure to a cytokine, chemokine, cellular ligand, or soluble factor.
Identifier: GO:0001773
Parent terms: is a myeloid leukocyte activation
Child terms with annotated genes: myeloid dendritic cell activation involved in immune response (1); myeloid dendritic cell differentiation (8)
Aspect: biological process
Evidence codes: IEA electronic annotation

Genes annotated directly (1):
- PYCARD (PYD and CARD domain containing): involved in, IEA

Further genes annotated to more specific terms (9):
UBD, SLAMF1, CAMK4, BATF, BATF2, IL4, CSF2, BATF3, DCSTAMP
